Organism: Homo sapiens
Source: Enrichr library Rummagene signatures
Set type: gene sets mined from supplementary tables of open-access papers
Resource: https://rummagene.com/

Labelled down (353):
SCAMP2, FBXO27, COL13A1, CCL28, TMED2, COPG1, ITPR3, ARF6, ARSI, PTMA, SUPT3H, FLNB, ADORA2B, MAPK14, MFSD12, STX3, PIP4P2, HMGB1, YBX3, GPR176, MTDH, DCTD, SLC9A7, PTPN21, UBE2E2,
LRRC58, TTC7A, ZNF532, ATAD1, HAS2, TBC1D22A, RNF145, PTPRE, LEPR, TRERF1, ITGA3, TENM3, MARK2, FOXRED2, MYD88, MYH9, STX2, CCDC47, CRTAP, LARP4B, AP3S1, ALCAM, CEP55, GLTP, ADK,
DICER1, PPP3R1, RNF4, CAVIN1, NADK, HSPD1, SMARCA4, AHNAK, EXOC5, XRCC5, ANO6, TRIM47, TIMP3, PANX1, TMEM129, NCK2, PGM1, CUL7, EIF4G3, TACC2, RIN2, BAZ1A, CSDE1, CRTC1, DIAPH3,
CPED1, PODXL, APOL6, AZIN1, TPM4, EDN2, ANKRD28, SYNE3, ZNF787, TMEM170A, PARVA, AURKA, EMP1, GLO1, TENT4A, GCNT2, THSD4, CRLF3, ZDHHC18, GINS2, PLXNA1, PRELID1, GMDS, HIPK2, IPO9,
PAPSS2, EDEM1, CLPTM1, FILIP1L, CRTC3, SMYD3, SMPD1, CORO2B, YEATS2, CELF1, HADHA, SZRD1, MAMLD1, TRIB2, PRR14, RCAN3, RBM3, VANGL1, BHLHE40, NOL11, CARM1, SPRY2, CCNJL, MAEA, CDKN2C,
RBBP8, ENPP1, MREG, OPA1, CTSC, HPCAL1, METTL9, FBXW8, GSN, UQCRC2, NPAS2, TGFBR2, LRRC61, ARPC5, LRFN3, TFPI, IFNGR2, ELK3, PHF19, SH3TC2, SCARB2, DPP3, ABCF1, COPG2, IL17RD,
OSBPL11, ANTXR1, SRD5A1, ZCCHC7, PPIL1, PDIA4, SGMS1, HDLBP, SUSD1, MTCL2, CSNK2A2, TAF5L, CTBP2, ACTN4, TIAM1, SRPK2, SPIDR, ZNF317, SF3B1, ARPP19, EPHB2, BMPR1A, FAM20B, SLC9A1, TMBIM6,
CALD1, NDRG3, CHST10, DAP, SGPP1, OTUB2, PTPRA, OPHN1, VIPR1, PRAG1, EXT1, NMT1, PACS1, YEATS4, SHMT1, TIMP2, WBP1L, ULK3, GLS, SLC11A2, SIPA1L3, MAML2, ACACA, IQGAP1, UXS1,
CDC50A, TBK1, MEGF9, DNAJB1, ITGA2, PLCL2, SH3GLB1, ZNF598, LIMK1, PALLD, SMARCD1, FAF1, TRIOBP, VEZT, SMPD4, SCFD2, SCOC, MAP4K4, SLC38A1, ATP2B4, CSGALNACT2, USP19, TM9SF4, TGOLN2, MAP4,
ARL4C, FN1, MARCKS, AGO1, NSD2, MED14, PLEKHB2, S100A2, DUSP7, RBMS1, CPNE1, TCEA1, GALNT5, B4GALT1, MLXIP, ROR1, POFUT4, SNAI2, VTI1A, ZNF395, PSD3, CNIH3, SUMO2, DNM2, CSTPP1,
SRSF4, HMGA2, POLA1, SCAMP4, WSB1, EXOC6, MZT1, JAZF1, MICA, G3BP2, DIAPH2, NDEL1, IL1R1, NDST1, COL8A1, ARF3, MICB, SLC38A12, OGDH, FAM219A, CSF1, CLIP4, ARHGAP31, TTC7B, CKS1B,
NIPSNAP2, DUSP22, CHD1, TANC2, TPM1, RBMS3, DYNC1LI2, ANXA3, MYOF, NUDT15, AP3D1, ADGRG1, EPS8, HSD3B7, DNAJC6, AHCYL2, ACTG1, ABCC10, FAM120A, B4GALT2, ITGA6, PHACTR4, TGFBR3, MGLL, USF2,
AHCYL1, EIF2D, SLCO4A1, ASB2, SH3BP4, PIAS4, MSRB3, AGAP1, ACLY, STX17, GBE1, POLDIP2, SETD3, TRAM2, CAV1, SAE1, GALNT7, TMEM214, CNDP2, CCP110, WBP11, XPR1, GRK6, EIF5A2, PPP1CA,
CRACR2A, SH3RF3, ILRUN, SNTB2, POGLUT3, SPRED1, PTEN, SSH2, STARD3, UTRN, ST3GAL2, BMAL2, GXYLT1, BCKDK, F2RL1, FCF1, IMMT, KCNN4, MRC2, SH3D19, ZBTB43, STAT5B, CREB3L1, YWHAH, MINPP1,
PDP1, AIDA, PHLDA1

Gene set: PMC10319845-mmc5.xlsx-231 EZH2 Pos siRA siRB-siRelB Down Only
Study: PMC10319845
